PURA (purine rich element binding protein A)
Homo sapiens, ChEA3 tissue library, ovary

Content: genes co-expressed with the factor in samples of this tissue

Co-expressed genes (300):
ASB14, TDRD6, PCDHB7, AC026348.1, OR5P3, OR2L1P, SHLD2P3, GPR149, CAPS2, GU182343.1, GLCCI1, RP11-461G12.2, OR56A1, AC073052.1, RP11-556O9.4, NDNF, AIMP1P1, VPS26BP1, ZNF402P, GOLGA8J, BNIP3P39, ANKRD26P1, ALDH7A1P1, AC006195.2, AC124312.1,
TRAV13-2, OR2A14, DNAI1, SEPTIN7P3, GSTM3P2, MTND1P16, RPEP3, ELL2P1, RP1-168P16.3, ACTRT2, KRT18P60, RSU1P3, RP11-263K4.1, RP1-224A6.8, RPL5P16, RP11-106E7.1, TNFRSF17, SOCS5P5, TUBB8, TSEN15P2, LIPT1P1, IGIP, C1QBPP1, RP11-402J7.2, IMP3P2,
DCLK2, DCC, RP11-553L6.3, NKAIN3, TRGV2, MESTP3, KRTAP21-4P, GS1-383H3.6, CHCHD3P2, AP003385.2, OR5BJ1P, MARK2P17, BRDT, NPM1P39, RP11-118D22.3, FKRP, ARPC3P1, PUDPP3, TRPC5, TTC3P1, PRG2, RP11-184I16.3, RPS3AP34, CTC-534B23.1, SPDYE18,
AIRE, HNRNPA3P3, RP4-673D20.6, LRRC34P1, SNRPEP9, ATP6AP1L, MTCO3P31, CEACAMP6, EFCAB7, RP11-707M1.7, STARP1, RP11-986E7.2, RP11-407P15.1, ARID4A, RPL31P60, RP11-249L12.1, RP11-671E7.1, PRSS41, VEGFD, GRK7, NIP7P3, RP11-409K15.1, RASSF6, ACKR2, TXLNB,
DBF4P1, MPRIPP1, HNRNPA1P61, HMGB3P26, UPF3AP2, IMMTP1, AK4P6, ATAD5, HMGB3P6, AK2P2, WWOX, HNRNPCP1, RPL23AP74, SYNDIG1L, C3orf85, AC130360.7, CISH, RP11-155G15.3, VDAC1P1, NDUFB4P9, BRI3BPP1, CYTIP, SETP10, POLI, RP11-791G16.4,
TRBV12-2, AC005033.6, RBBP4P2, RP11-181D18.4, RP11-440J4.2, CCDC42, RP11-483E23.2, PTTG3P, RPS15AP18, RP11-622C24.1, EIF4BP3, CRYZP1, RP11-383F6.1, SESN1, PTP4A2, RPL7P49, GAPDHP15, HLA-J, EIF4BP6, RP11-236F9.2, WHAMMP2, RP11-62C3.8, H3C9P, LIPE, MTCO1P14,
OR1L3, ZNF75D, RP11-568G20.2, ZNF521, SCYL3, ANGPT4, RPL7P52, RPL23AP91, AC133551.1, SREK1, HSP90AA4P, RP11-54F2.1, SRP72P2, RP11-420K14.6, CDK3, DOP1A, GATAD2B, LDHAL6FP, TAF1L, BCL6B, RP11-218E15.1, SMCO2, CD6, FRMPD4, ANKHD1,
PROB1, CDC42P5, CFAP144P1, SMIM35, GZF1, CLEC19A, FAM227A, MILR1, RP11-578F21.4, RP11-526A4.1, CIMIP5, CGREF1, FRG1DP, CCDC28A, RP11-311D14.1, RP6-22P16.1, AC007256.5, RS1, ZFP91-CNTF, GLUD1P3, RP11-1H8.6, TMEM14DP, AC016577.1, KRT18P12, CYP4V2,
CTA-963H5.5, HELZ, CTD-3105H18.14, CLEC4C, RP11-524L6.2, TRAJ37, HERC1, PPP4R1L, PTPRB, CEP290, RPS18P13, KCTD16, GPR155, DOCK4, BLTP1, PVALB, AKAP3, RP11-62E14.2, ZIC3, HSP90B2P, PDZPH1P, CTSE, RPS3AP40, RP13-644M16.1, VPS13C,
AKR1C5P, XKRX, TRAJ34, GABRA1, TP53TG3F, LRRC37A6P, NDST4, ENTR1P2, H1-9P, ZNF782, RP11-345I18.4, RPL9P30, TFAP2D, RP11-1223D19.1, RP11-95M15.2, AC009022.1, SYDE2, OR2T29, RPS27P20, RP11-231P20.2, YPEL4, FTMT, COLEC12, NTAN1P2, TRAJ52,
AC018638.1, THUMPD1P1, TPM4P1, TRAJ26, TRAJ9, CXCL12, FLT3LG, KRT17P7, PARD3B, TRAJ48, RP3-468K18.7, ZSCAN5C, AC159540.14, GUSBP3, TVP23CP1, IGHVII-15-1, KRABD5, RP11-325P15.2, KLRG1, SPATA31F2P, MAST4, TRAJ54, NPM1P30, BNC2, ZNF732,
PRKY, FBXL13, HOXC9, RP11-8H2.1, COL6A6, CNOT6L, OR52L2P, TRGJP, IQCC, TTC6, CLCA4, POU5F1B, RPL4P6, RPS27P25, OSBPL1A, PM20D1, NUTM2D, CD101, MRPL58, RP11-126O22.9, UBE2Q2P4Y, UBE2Q2P5Y, TRAJ58, RP11-848G14.5, DENND4A
